ghrelin receptor binding
Bos taurus, Gene Ontology annotations

Binding to a ghrelin receptor.

Identifier: GO:0031768
Synonyms: type 1 growth hormone secretagogue GH-releasing peptide receptor binding
Parent terms: is a G protein-coupled receptor binding
Aspect: molecular function
Evidence codes: IBA biological aspect of ancestor; ISS sequence or structural similarity

Genes annotated directly (1):
- GHRL (ghrelin and obestatin prepropeptide): enables, ISS; IBA
